regulation of matrix metallopeptidase secretion
Mus musculus, Gene Ontology annotations

Any process that modulates the frequency, rate or extent of matrix metallopeptidase secretion.

Identifier: GO:1904464
Synonyms: regulation of MMP secretion
Parent terms: is a regulation of protein secretion
Regulates: regulates matrix metallopeptidase secretion
Child terms with annotated genes: negative regulation of matrix metallopeptidase secretion (3); positive regulation of matrix metallopeptidase secretion (4)
Aspect: biological process
Evidence codes: IMP mutant phenotype

Genes annotated directly (2):
- Rap1gds1 (RAP1, GTP-GDP dissociation stimulator 1): acts upstream of or within, IMP PMID:29921611
- Slc12a2 (solute carrier family 12, member 2): acts upstream of or within, IMP (occurs in neuron; part of response to wounding; occurs in brain; occurs in astrocyte; part of response to wounding) PMID:28577991

Further genes annotated to more specific terms (7):
- Idh2 (isocitrate dehydrogenase 2 (NADP+), mitochondrial)
- Bsg (basigin)
- Cd200 (CD200 molecule)
- Ptger4 (prostaglandin E receptor 4 (subtype EP4))
- Tlr2 (toll-like receptor 2)
- Ifnb1 (interferon beta 1, fibroblast)
- Tlr4 (toll-like receptor 4)
